# torus lateralis

Organism: Danio rerio
Source: Alliance of Genome Resources curated wild-type expression
Aspect: zebrafish anatomy

Diencephalic nucleus which is part of the caudal tuberculum.  In goldfish the lateral torus is exclusively involved with gustatory and general visceral systems.

Genes expressed here (41):
- adcyap1b (adenylate cyclase activating polypeptide 1b): (Adult, immunohistochemistry) PMID:29535004
- adra2c (adrenoceptor alpha 2C): (Adult, RNA in situ) PMID:16000146
- cadm1a (cell adhesion molecule 1a): (Adult, RNA in situ) PMID:18095341
- cadm2a (cell adhesion molecule 2a): (Adult, RNA in situ) PMID:18095341
- cadm4 (cell adhesion molecule 4): (Adult, RNA in situ) PMID:18095341
- cyp19a1b (cytochrome P450 family 19 subfamily A member 1b): (Adult, immunohistochemistry) PMID:17206614
- dre-mir-139 (microRNA 139): (Adult, RNA in situ) PMID:17711588
- dre-mir-153a (microRNA 153a): (Adult, RNA in situ) PMID:17711588
- dre-mir-221 (microRNA 221): (Larval:Day 5, RNA in situ) PMID:17711588
- dre-mir-222 (microRNA 222): (Larval:Day 5, RNA in situ) PMID:17711588; (Adult, RNA in situ) PMID:17711588
- ghsra (growth hormone secretagogue receptor a): (Adult, RNA in situ) PMID:20138234
- ghsrb (growth hormone secretagogue receptor b): (Adult, RNA in situ) PMID:20138234
- grm1a (glutamate metabotropic receptor 1a): (Adult, RNA in situ) PMID:23047810
- grm4 (glutamate metabotropic receptor 4): (Larval:Day 5, RNA in situ) PMID:23047810
- grm5a (glutamate metabotropic receptor 5a): (Adult, RNA in situ) PMID:23047810; (Larval:Day 5, RNA in situ) PMID:23047810; 1 more
- grm5b (glutamate metabotropic receptor 5b): (Larval:Protruding-mouth, RNA in situ) PMID:23047810; (Larval:Day 5, RNA in situ) PMID:23047810; 1 more
- grm7p: (Larval:Day 5, RNA in situ) PMID:23047810
- grm8a (glutamate metabotropic receptor 8a): (Adult, RNA in situ) PMID:35769333
- grm8b (glutamate metabotropic receptor 8b): (Adult, RNA in situ) PMID:35769333
- hrh3 (histamine receptor H3): (Adult, RNA in situ) PMID:32743878
- id2a (inhibitor of DNA binding 2a): (Adult, RNA in situ) PMID:26107416
- id3 (inhibitor of DNA binding 3): (Adult, RNA in situ) PMID:26107416
- id4 (inhibitor of DNA binding 4): (Adult, RNA in situ) PMID:26107416
- lrrtm4l1 (leucine rich repeat transmembrane neuronal 4 like 1): (Adult, RNA in situ) PMID:40183503
- mchr1b (melanin-concentrating hormone receptor 1b): (Adult, RNA in situ) PMID:19827161
- mdkb (midkine b): (Adult, RNA in situ) PMID:35204047
- mir92b (microRNA 92b): (Adult, RNA in situ) PMID:17711588; (Larval:Day 5, RNA in situ) PMID:17711588
- or30bt1 (odorant receptor family 30, subfamily BT, member 1): (Adult, RNA in situ) PMID:36944644
- or30bu1 (odorant receptor, family 30, subfamily BU, member 1): (Adult, RNA in situ) PMID:36944644
- pcp4a (Purkinje cell protein 4a): (Larval:Days 14-20, RNA in situ) PMID:16506201; (Juvenile:Days 30-44, RNA in situ) PMID:16506201
- pink1 (PTEN induced kinase 1): (Adult, immunohistochemistry) PMID:20600915
- pmch (pro-melanin-concentrating hormone): (Adult, immunohistochemistry) PMID:19827161
- prkcab (protein kinase C, alpha, b): (Larval:Protruding-mouth, RNA in situ) PMID:29341136; (Larval:Day 5, RNA in situ) PMID:29341136
- prkcbb (protein kinase C, beta b): (Larval:Protruding-mouth, RNA in situ) PMID:29341136; (Larval:Day 5, RNA in situ) PMID:29341136
- prkcg (protein kinase C, gamma): (Larval:Day 5, RNA in situ) PMID:29341136
- prok2 (prokineticin 2): (Adult, RNA in situ) PMID:20102264
- septin3 (septin 3): (Adult, RNA in situ) PMID:28261064
- septin5a (septin 5a): (Adult, RNA in situ) PMID:28261064
- septin5b (septin 5b): (Adult, RNA in situ) PMID:28261064
- septin8a (septin 8a): (Adult, RNA in situ) PMID:28414113
- zbtb18 (zinc finger and BTB domain containing 18): (Adult, RNA in situ) PMID:26107416

Identifier: ZFA:0000294
Synonyms: lateral torus
Parent terms: is a diencephalic nucleus; part of caudal tuberculum
